Regulator: mmu-miR-465b-5p
Species: Mus musculus
Database: RegNetwork

Targets (218):
Snx2, Lmo3, Nr5a2, Zfp449, Nap1l3, Agtpbp1, Zfp366, Pmis2, Atp13a5, Sema6d, Tmem108, Elovl7, Osbpl1a, Armcx1, Rbm12b1, Smc3, Trappc6b, Styx, Magel2, Gprasp1, Tmem35b, Mtus2, Gm815, Copb1, BC003331,
Kdm3a, Armcx5, Lcor, Ambn, Snca, Otor, Atf7ip, Fga, Pramel17, Tent5c, Frmd4a, Socs4, Arhgap44, Hnrnpab, Igsf1, Myf6, Pola1, Kcnj6, Zxdc, Gpkow, Hrg, Ddx46, Crispld1, Cpne8, Ptbp3,
Hprt1, Smim15, Scyl2, Lim2, Dync1i2, Hpgd, Rev3l, Map2k1, BC067068, Tdrd9, Rhoh, Tmed7, Mat2b, Klhl13, Usp8, Cdkn1c, Zfp292, Cep192, Kalrn, Tac1, Nup205, Sult1c2, Cp, Rbm18, Wdr45,
Rpl23a, Lbp, Smarcb1, Izumo1r, Dars1, Xlr4b, Phc3, Parp8, Oaz1, Slc35f4, Prg4, Pigf, Dctn3, Aplf, Dock7, Ngf, Il1a, Pdhx, Usp1, Stag2, Vkorc1l1, Ints5, Il6, Dlk1, Bcar3,
Braf, Snrnp48, Mpc2, Smpdl3a, Sspo, Defb45, Hmgb2, Ddhd1, Smr3a, Exo1, Hcfc2, Mef2c, Ube2s, Alyreffm1, Mad2l1bp, Ppfibp1, Adam28, Fam135a, Khdrbs2, Pdcd4, Mdh1, Numa1, Slco6c1, Nlgn1, Terf1,
Bltp1, Efcab5, Os9, Trhr, Fanca, Boc, Traf3ip2, Cnih1, Zcchc12, Eif4a1, Ap1s2, Tmsb4x, Dis3, Jarid2, Prelid3b, Tm6sf1, Cog1, Zfp326, Pnrc1, Actl6a, 1700129C05Rik, Foxd3, Slc20a1, Prl7a2, Sis,
Bloc1s2, Muc13, Vdac3, Krt27, Lin52, Cdca3, Ptchd1, Cdsn, Zmynd11, Alox12, BC049715, Insl5, Synj2bp, Tfdp2, Bri3, Gpr85, A830018L16Rik, Mark3, Morc3, Gm773, Slc22a4, Gabra6, Vdac2, Dnajb5, Arap3,
Map3k5, Sec11c, Coq10b, Khdrbs3, Gpr141, Ccdc14, Foxg1, Mogs, Wdr20, Gtf2ird1, Mapkap1, Tat, Crbn, Alkbh5, Prkcd, Kifbp, Gpr101, Nherf2, Tcf7l2, Zbtb20, Rhoq, Met, Crisp4, Ccdc68, Srsf9,
Tacc2, Kmt2b, Ctnnd2, Cntn3, Snx25, Dmrtc2, Slc9a7, Trpc1, Eif2s1, Mpped2, Lgr5, Washc5, Dgkb, Cep55, Cbx8, Ssxb1, Lect2, Ripk2
